# ARHGAP33

Organism: Homo sapiens
Source: miEAA, miRTarBase mature

microRNAs (1):
hsa-miR-193b-3p
